urine
Rattus norvegicus, TISSUES (Jensen lab), knowledge channel; confidence from 1 to 5

Waste material that is secreted by the kidney in vertebrates, is rich in end products of protein metabolism together with salts and pigments, and forms a clear amber and usually slightly acid fluid in mammals but is semisolid in birds and reptiles.

Identifier: BTO:0001419
Aspect: BrendaTissueOBO

Genes annotated directly (2):
- Mup4l1 (major urinary protein 4 like 1): confidence 4, UniProtKB-RC
- Rup2 (urinary protein 2): confidence 4, UniProtKB-RC
